# PMC8724844-bt-30-1-98-supple2.xlsx-Hallmark pathways-JUN JUN

Organism: Homo sapiens
Source: Enrichr library Rummagene transcription factors
Set type: gene sets mined from supplementary tables of open-access papers
Resource: https://rummagene.com/

Genes (50):
ADAM19, AKAP7, AKT3, ATP5F1C, C2, CAMK1D, CAP2, CCRL2, CENPF, CFB, CSNK2A2, CYP7A1, DDIT3, DECR1, DNAJC3, ELOVL5, FADS2, GSS, GTF2B, HBQ1, HMGCR, HRC, HSD17B11, IL17RB, INHBA,
MAP3K7, MBP, MYD88, NAA38, NCOR2, NF1, NIP7, NRP1, OCRL, PAFAH1B1, PDK1, PEX2, PFKFB3, PIDD1, PMM2, PPARD, RASGRP1, RET, TAGLN, TIMP1, U2AF1, USP18, USP41P, VASP, XAF1

Study: PMC8724844
